Relations of Homo sapiens ATL1 in curated interaction databases, through Pathway Commons

ATL1 interacts with AMFR (BioGRID) [PMID 32916628]; ATL3 (BioGRID) [PMID 35271311]; ATP2A1 (BioGRID) [PMID 34079125]; B3GAT1 (BioGRID) [PMID 34079125]; BCAP31 (BioGRID) [PMID 34079125]; CISD2 (IntAct) [PMID 32814053]; CKAP4 (BioGRID) [PMID 34079125]; COPA (BioGRID) [PMID 35271311]; COPB2 (BioGRID) [PMID 35271311]; DERL1 (BioGRID) [PMID 34079125]; DNM2 (IntAct) [PMID 32814053]; EMD (BioGRID) [PMID 34079125]; ESYT1 (BioGRID) [PMID 35271311]; HRAS (IntAct) [PMID 30194290]; HSD17B11 (BioGRID) [PMID 34079125]; HSD3B7 (BioGRID) [PMID 34079125]; HTT (IntAct) [PMID 32814053]; JPH3 (IntAct) [PMID 32814053]; KRAS (IntAct/BioGRID) [PMID 30194290]; LMNA (IntAct) [PMID 32814053]; LNPK (BioGRID) [PMID 34079125]; LRRC59 (BioGRID) [PMID 32788342, 34079125]; MAP4K4 (BIND) [PMID 12387898]; MAPT (IntAct) [PMID 35063084]; NDUFV2 (IntAct) [PMID 32814053].
ATL1 interacts with NF2 (IntAct) [PMID 32814053]; NRAS (IntAct/BioGRID) [PMID 30194290]; NTRK1 (BioGRID) [PMID 25921289]; OPTN (IntAct) [PMID 32814053]; OTULINL (BioGRID) [PMID 31056421]; PANK2 (IntAct) [PMID 32814053]; PEX7 (IntAct) [PMID 32814053]; PJA1 (BioGRID) [PMID 32916628]; PLEKHA4 (BioGRID) [PMID 31091453]; POLR1D (BioGRID) [PMID 35271311]; PPT1 (IntAct) [PMID 32814053]; PRNP (IntAct) [PMID 32814053]; PRPH (IntAct) [PMID 32814053]; PTPN1 (BioGRID) [PMID 32877691]; RAB7A (IntAct/BioGRID) [PMID 32814053, 34432599]; RAB9A (BioGRID) [PMID 34079125]; REEP5 (BioGRID) [PMID 34079125]; RHBDD1 (BioGRID) [PMID 31177093]; RNF185 (BioGRID) [PMID 32916628]; RNF4 (BioGRID) [PMID 29180619]; RPN1 (BioGRID) [PMID 34079125]; RPN2 (BioGRID) [PMID 34079125]; RTN4 (IntAct/BioGRID) [PMID 19665976, 35271311]; SEC61B (BioGRID) [PMID 34079125]; SEC62 (BioGRID) [PMID 32788342, 34079125].
ATL1 interacts with SMN1 (IntAct) [PMID 32814053]; SMN2 (IntAct) [PMID 32814053]; SNCA (BioGRID) [PMID 36634849]; SPAST (IntAct/DIP) [PMID 16815977]; SPRED1 (IntAct) [PMID 32814053]; SSR1 (BioGRID) [PMID 34079125]; ST7 (BioGRID) [PMID 29395067]; STIM1 (BioGRID) [PMID 34079125]; STUB1 (BioGRID) [PMID 32916628]; STX4 (BioGRID) [PMID 34079125]; STX7 (BioGRID) [PMID 34079125]; SYVN1 (BioGRID) [PMID 32916628]; TM4SF5 (BioGRID) [PMID 33961781]; TMED2 (IntAct) [PMID 17321752]; TMED9 (IntAct) [PMID 17321752]; TMPO (BioGRID) [PMID 34079125]; TMT1A (BioGRID) [PMID 34079125]; TRIM67 (BioGRID) [PMID 36215168]; TSC1 (IntAct) [PMID 32814053]; YARS1 (IntAct) [PMID 32814053]; ZFYVE27 (IntAct) [PMID 23969831].
ATL1 is in a complex with REEP1 (CORUM) [PMID 20200447]; SPAST (CORUM) [PMID 20200447]; ZFYVE27 (CORUM) [PMID 24668814].